Carcinogenesis
Homo sapiens, Comparative Toxicogenomics Database

Identifier: MESH:D063646

Marker or mechanism genes (22):
- ABL1 (ABL proto-oncogene 1, non-receptor tyrosine kinase): PMID 23968727
- AKR1A1 (aldo-keto reductase family 1 member A1): PMID 32805337
- AKT1 (AKT serine/threonine kinase 1): PMID 32045588
- BRAF (B-Raf proto-oncogene, serine/threonine kinase): PMID 24717435
- CAV1 (caveolin 1): PMID 29247004
- CDKN2A (cyclin dependent kinase inhibitor 2A): PMID 21526190
- CUX1 (cut like homeobox 1): PMID 24316979
- EPAS1 (endothelial PAS domain protein 1): PMID 26735578
- ERBB2 (erb-b2 receptor tyrosine kinase 2): PMID 25221644
- GATA3 (GATA binding protein 3): PMID 35115686
- H19 (H19 imprinted maternally expressed transcript): PMID 32739445
- ISG15 (ISG15 ubiquitin like modifier): PMID 35506701
- KRAS (KRas proto-oncogene, GTPase): PMID 26595770, 29247004
- MALAT1 (metastasis associated lung adenocarcinoma transcript 1): PMID 26735578
- MET (MET proto-oncogene, receptor tyrosine kinase): PMID 32045588
- NFE2L2 (NFE2 like bZIP transcription factor 2): PMID 29228771
- PAFAH1B1 (platelet activating factor acetylhydrolase 1b regulatory subunit 1): PMID 24487275
- POU5F1 (POU class 5 homeobox 1): PMID 35506701
- SNORD50A (small nucleolar RNA, C/D box 50A): PMID 26595770
- SNORD50B (small nucleolar RNA, C/D box 50B): PMID 26595770
- SPARC (secreted protein acidic and cysteine rich): PMID 26783756
- TNFSF8 (TNF superfamily member 8): PMID 11552987

Therapeutic target genes (2):
- MIR203A (microRNA 203a): PMID 23968727
- MIR143 (microRNA 143): PMID 28736328
